Organism: Homo sapiens
Source: GeneSigDB
Tissue: Breast
Study organism: Human
Platform: affy_HG-U95Av2
Source paper: PMID 15073102, Table2a1

Genes (3):
DTL, DCK, ADGRG6

Signature: Breast_Glinsky04_5genes_ERnegSurvival
Table 2 Gene expression signatures predicting survival of breast cancer patients with estrogen receptor-negative tumors
